Organism: Rattus norvegicus
Source: miRDB v6.0
Method: targets predicted by MirTarget, scored from 50 to 100; a score above 80 is most likely real

Predicted targets, score 80 to 90 (81):
Abcb11, Acads, Ajuba, Alg6, Asic1, Bap1, Blzf1, C5h1orf210, Cacna1b, Ccdc77, Cdc42bpg, Chtf8, Clec4a1, Cln6, Cntd1, Crem, Dram2, Dvl1, Dynlt3, Eif1ad, Esrrg, Faap20, Flvcr2, Galnt14, Galnt5,
Gga2, Gjb4, Glb1l2, Grb10, Gtpbp2, Hapln1, Ier2, Il16, Itga7, Itga8, Kcnk10, Kiaa0319l, M6pr, Map3k11, Memo1, Mknk2, Mtf1, Neu1, Nhsl3, Nrm, Olfml2a, Opalin, P2rx4, Phf20, Ppme1,
Ptpn1, Rabl6, Retreg2, Rfxank, Rhoq, Sbno1, Scube1, Sema4b, Sema4c, Slc1a5, Slc6a17, Slitrk6, Smurf1, Speg, St6galnac6, Stat3, Suv39h1, Syk, Syvn1, Them6, Tle3, Tmem120b, Tmem135, Tmem168, Tmem25,
Tmprss13, Tor2a, Vps37b, Vtcn1, Zfp281, Zfp691

Predicted targets, score 90 to 100 (58):
- Abhd6 (abhydrolase domain containing 6, acylglycerol lipase)
- Acer2 (alkaline ceramidase 2)
- Arid3b (AT-rich interaction domain 3B)
- Bak1 (BCL2-antagonist/killer 1)
- Bmf (Bcl2 modifying factor)
- Casp2 (caspase 2)
- Ccnj (cyclin J)
- Chp2 (calcineurin-like EF hand protein 2)
- Cyp24a1 (cytochrome P450, family 24, subfamily a, polypeptide 1)
- Dram1 (DNA-damage regulated autophagy modulator 1)
- Dus1l (dihydrouridine synthase 1-like)
- Enpep (glutamyl aminopeptidase)
- Esrra (estrogen related receptor, alpha)
- Fut1 (fucosyltransferase 1)
- G4 (G4 protein)
- Grsf1 (G-rich RNA sequence binding factor 1)
- Irf4 (interferon regulatory factor 4)
- Kcns3 (potassium voltage-gated channel, modifier subfamily S, member 3)
- Lactb (lactamase, beta)
- Lin28a (lin-28 RNA binding posttranscriptional regulator A)
- Mapk13 (mitogen activated protein kinase 13)
- Mapre2 (microtubule-associated protein, RP/EB family, member 2)
- Mip (major intrinsic protein of lens fiber)
- Ncan (neurocan)
- Necab3 (N-terminal EF-hand calcium binding protein 3)
- Nkapd1 (NKAP domain containing 1)
- Npl (N-acetylneuraminate pyruvate lyase)
- Nup210 (nucleoporin 210)
- Osbpl9 (oxysterol binding protein-like 9)
- Pafah1b1 (platelet-activating factor acetylhydrolase 1b, regulatory subunit 1)
- Pcgf6 (polycomb group ring finger 6)
- Pctp (phosphatidylcholine transfer protein)
- Pi4k2b (phosphatidylinositol 4-kinase type 2 beta)
- Plb1 (phospholipase B1)
- Ppp4r3a (protein phosphatase 4, regulatory subunit 3A)
- Prdm1 (PR/SET domain 1)
- Rap1a (RAP1A, member of RAS oncogene family)
- Rbm20 (RNA binding motif protein 20)
- Sack1h (scaffolding CK1 anchoring protein H)
- Sec14l2 (SEC14-like lipid binding 2)
- Sel1l (SEL1L adaptor subunit of SYVN1 ubiquitin ligase)
- Sema4d (semaphorin 4D)
- Sertad3 (SERTA domain containing 3)
- Slc25a35 (solute carrier family 25, member 35)
- Slc35a4 (solute carrier family 35, member A4)
- Slc67a2 (solute carrier family 67 member 2)
- Sstr3 (somatostatin receptor 3)
- Stard13 (StAR-related lipid transfer domain containing 13)
- Tafazzin (tafazzin, phospholipid-lysophospholipid transacylase)
- Tgoln2 (trans-golgi network protein 2)
- Tnfsf4 (TNF superfamily member 4)
- Triap1 (TP53 regulated inhibitor of apoptosis 1)
- Tspan12 (tetraspanin 12)
- Ubr7 (ubiquitin protein ligase E3 component n-recognin 7)
- Vps4b (vacuolar protein sorting 4 homolog B)
- Wars1 (tryptophanyl-tRNA synthetase 1)
- Zfp518a (zinc finger protein 518A)
- Zfp523 (zinc finger protein 523)

Transcript models since retired from RefSeq, score 80 or more (1):
- NM_001013034

microRNA: rno-miR-125a-5p
